# Galactosemia II (GALK)

Organism: Mus musculus
Source: SMPDB, Enrichment Map gene sets
Note: members projected from human orthologs

Genes (8):
Ugdh Uxs1 Galk1 Gck Gale Pgm1 Ugp2 Galt

Identifier: SMP0000495
